Organism: Homo sapiens
Source: Enrichr library MAGMA Drugs and Diseases
Set type: genes mapped to variants associated with a trait
Resource: https://github.com/nybell/drugsets/tree/main/DATA/GENESETS

Genes (10):
MTOR, RGS4, EHMT2, USP1, POLI, PLA2G1B, POLK, ATAD5, FEN1, DRD1

Set: Mepacrine
